# Bcl2l11

Organism: Mus musculus
Source: miEAA, NPInter mature

microRNAs (34):
- mmu-miR-466d-3p
- mmu-miR-1958
- mmu-miR-467a-3p
- mmu-miR-466l-3p
- mmu-miR-466c-3p
- mmu-miR-297a-3p
- mmu-miR-467e-3p
- mmu-miR-92a-3p
- mmu-miR-467g
- mmu-miR-669f-3p
- mmu-miR-6369
- mmu-miR-6413
- mmu-miR-669m-3p
- mmu-miR-92b-3p
- mmu-miR-297c-3p
- mmu-miR-24-1-5p
- mmu-miR-5124b
- mmu-miR-6410
- mmu-miR-322-3p
- mmu-miR-32-5p
- mmu-miR-494-3p
- mmu-miR-363-3p
- mmu-miR-467d-3p
- mmu-miR-200a-3p
- mmu-miR-466e-3p
- mmu-miR-297b-3p
- mmu-miR-367-3p
- mmu-miR-467b-3p
- mmu-miR-6361
- mmu-miR-141-3p
- mmu-miR-466a-3p
- mmu-miR-466b-3p
- mmu-miR-21a-3p
- mmu-miR-25-3p
